Organism: Homo sapiens
Source: Harmonizome dataset SynGO Synaptic Gene Annotations
Set type: biological term
Association: gene-biological terms associations from curated gene annotations
Measurement: association by literature curation

Genes (20):
- APP (amyloid beta precursor protein)
- ARFGAP3 (ARF GTPase activating protein 3)
- ARHGAP44 (Rho GTPase activating protein 44)
- C1QBP (complement C1q binding protein)
- CACNA1B (calcium voltage-gated channel subunit alpha1 B)
- CD200 (CD200 molecule)
- CNTNAP1 (contactin associated protein 1)
- EHD1 (EH domain containing 1)
- FLOT1 (flotillin 1)
- MAP1A (microtubule associated protein 1A)
- PHB2 (prohibitin 2)
- PI4K2A (phosphatidylinositol 4-kinase type 2 alpha)
- PPFIA3 (PPFI scaffold protein A3)
- ROCK2 (Rho associated coiled-coil containing protein kinase 2)
- SNAP47 (synaptosome associated protein 47)
- SYT1 (synaptotagmin 1)
- TRAPPC4 (trafficking protein particle complex subunit 4)
- TRIO (trio Rho guanine nucleotide exchange factor)
- UNC13A (unc-13 homolog A)
- VPS11 (VPS11 core subunit of CORVET and HOPS complexes)

Gene list: presynaptic active zone
A specialized region of the plasma membrane and cell cortex of a presynaptic neuron; encompasses a region of the plasma membrane where synaptic vesicles dock and fuse, synaptic vesicles, and a specialized cortical cytoskeletal matrix. (Gene Ontology, GO_0048786)
